GO term: regulation of smooth muscle contraction
Species: Gallus gallus
Database: Gene Ontology annotations
Description: Any process that modulates the frequency, rate or extent of smooth muscle contraction.
Identifier: GO:0006940
Parent terms: is a regulation of muscle contraction
Regulates: regulates smooth muscle contraction
Child terms with annotated genes: regulation of vascular associated smooth muscle contraction (2); negative regulation of smooth muscle contraction (2); positive regulation of smooth muscle contraction (10); regulation of uterine smooth muscle contraction (2); regulation of gastro-intestinal system smooth muscle contraction (1)
Aspect: biological process
Evidence codes: IBA biological aspect of ancestor; IEA electronic annotation

Genes annotated directly (4):
- A0A8V0YDX3: involved in, IEA
- ADRA2C (adrenoceptor alpha 2C): involved in, IEA
- CHRM2 (cholinergic receptor muscarinic 2): involved in, IBA
- NMU (neuromedin U): involved in, IEA

Further genes annotated to more specific terms (11):
- CHRM3 (cholinergic receptor muscarinic 3)
- CTTN (cortactin)
- DOCK4 (dedicator of cytokinesis 4)
- DOCK5 (dedicator of cytokinesis 5)
- EDN2 (endothelin 2)
- EDN3 (endothelin 3)
- GPER1 (G protein-coupled estrogen receptor 1)
- MYOCD (myocardin)
- OXTR (oxytocin receptor)
- SPX (spexin hormone)
- SRF (serum response factor)
